Kinase: MARK2 (microtubule affinity regulating kinase 2)
Species: Homo sapiens
Database: KEA3, GTEx.coexp library
Content: genes co-expressed with the kinase across GTEx samples

Co-expressed genes (300):
DSC3, TET3, SLC61A1, SDR16C5, ANKRD22, HES2, SOX15, LTB4R, CDC42BPG, C1orf116, EPHB3, PLA2G3, SH3BP1, EFNA3, NAPRT, GSDMC, TTLL12, RAB38, TACSTD2, MAPK13, PYCARD, EDAR, DBNL, ALDH3B2, STAP2,
TOP6BL, IL20RB, RABGGTA, TMEM40, PKP3, LY6D, LYPD3, PROM2, CASP2, RNF39, NLRX1, NECTIN4, MTA2, DAPL1, SDC1, GNB2, CCDC137, SIRT7, MTMR1, CLCA2, PGLYRP4, KCNK7, E2F2, KDF1, REEP4,
TFAP2C, TCHP, MAL2, OSTF1, EPHA1, N4BP1, EPHX3, CLIC3, NAGK, F11R, TBC1D10A, RIPK4, MAP3K1, IPPK, TBC1D22B, SACK1G, RAPGEFL1, SPPL3, EVPL, S100A11, ALS2CL, B3GNT8, ZNF385A, CHMP1A, UBAC2,
TGFA, ARRDC1, ESRP2, ADGRF4, SACK1C, LIMK2, CTNNBIP1, TINCR, TGM5, RARG, FAM110A, PGM2, EXPH5, ZDHHC5, ARF6, ZNF750, ARHGEF19, DEGS2, SSH3, TPRG1, NOD2, CRB3, MPZL3, RHBDL2, IQANK1,
RPS6KB2, SEMA3F, DHRS1, DSP, CALML3, CBLC, AATBC, MACROH2A1, GIPC1, ANO9, APRT, RAB25, VAMP8, CDCP1, ARHGEF5, DGKA, KLK8, ASCL2, IRF6, PGAP2, AQP3, KRT5, ZNF276, LINC02178, RHOV,
KRT80, C19orf33, N4BP3, KLF5, SLC27A4, SACK1B, EPS8L1, CAPNS2, RDH13, GTF3C1, C15orf62, GRHL1, TMPRSS13, ZBTB7B, PERP, CD164L2, EIF6, SYTL1, JMJD7, PTK6, MROH6, TP53AIP1, CAPN1, TMEM184A, CAPG,
SFN, TMEM79, NUAK2, HNRNPA1P33, INAVA, PUSL1, KLK11, DEF6, NMU, ARHGAP27, SGPL1, TBC1D2, RCC2, PPP1CA, SULT2B1, CWH43, IL18, CERS3, VAV3, ESRP1, CRYBG1, GLTP, SLURP1, ZNF296, PTBP3,
CRYBG2, ZDHHC12, MAB21L4, C6orf132, RASSF10, IL36R, SDR42E1, TUFT1, PYM1, CLTB, EFNA4, RNF222, ADAT3, GJB5, RCOR1, RAB27B, TTC22, RAB40C, TSPO, GRHL3, SEMA4A, TFAP2A, ZNF212, TMEM254, PGLYRP3,
BICD2, KREMEN1, LTB4R2, FOXN1, GRB7, ZNF185, KLF3, MIR205HG, CAMSAP3, SCAMP2, CORO2A, TMEM102, MINK1, ACVR1B, NBEAL2, CHMP4C, NIPAL1, CCDC12, KLC3, GNA15, CARD14, CELSR1, LARGE2, OVOL1, PRRG4,
S100A14, MYCL, PPP1R13L, CBX4, LYPLA2, SDR9C7, LPAR5, CDH1, SH3GL1, PHLDB3, GPR87, SACK1H, SBSN, SDCBP2, OSBPL2, STK24, PLEKHM1, LINC02560, RAB3D, GPR157, WNT7B, IGSF3, TMEM134, PLD2, PPL,
ARF5, GRHL2, SLC39A2, DAPP1, LINC00958, FBXO46, SH2D3A, GID8, PARD6G, LAD1, SCRIB, ABTB3, IVL, SRD5A1, PLEKHN1, CCDC120, ELMO3, RELCH, NCCRP1, ZDHHC13, ZBTB7C, BCL11A, GJB3, SCEL, PKP1,
RNF43, TRIM29, GGT6, RDH12, SACK1F, JUP, TEN1, NECTIN1, RNF225, SPINT1, TPRXL, PNPLA1, SERPINB5, PRRG2, BNIPL, STARD5, RBBP8NL, BAIAP2, IRX4, DLK2, TP63, DTX2, EVPLL, OVOL2, TMEM154
